# autosomal dominant intellectual developmental disorder 26

Organism: Drosophila melanogaster
Source: Alliance of Genome Resources disease annotations
Evidence codes: IEA electronic annotation

An autosomal dominant intellectual developmental disorder that has material basis in an autosomal dominant mutation of the AUTS2 gene on chromosome 7q11.22.

Associated genes (1):
- tay (tay bridge): implicated via orthology, IEA based on Auts2 (Mmu)

Identifier: DOID:0070056
Synonyms: autosomal dominant mental retardation 26; autosomal dominant non-syndromic intellectual disability 26; MRD26
Parent terms: is a autosomal dominant intellectual developmental disorder
